# Mesenchymal cell, Ovary, Ovarian Cancer

Organism: Homo sapiens
Source: CellMarker 2.0
Tissue: Ovary
Condition: Ovarian Cancer

Marker genes (19):
- FN1 (fibronectin 1): single-cell sequencing (PMID 28111004)
- ZEB1 (zinc finger E-box binding homeobox 1): single-cell sequencing (PMID 28111004)
- ITGA5 (integrin subunit alpha 5): single-cell sequencing (PMID 28111004)
- VIM (vimentin): single-cell sequencing (PMID 28111004)
- CDH2 (cadherin 2): single-cell sequencing (PMID 28111004)
- WNT5A (Wnt family member 5A): single-cell sequencing (PMID 28111004)
- S100A4 (S100 calcium binding protein A4): single-cell sequencing (PMID 28111004)
- TWIST1 (twist family bHLH transcription factor 1): single-cell sequencing (PMID 28111004)
- ACTA2 (actin alpha 2, smooth muscle): single-cell sequencing (PMID 28111004)
- COL3A1 (collagen type III alpha 1 chain): experiment (PMID 34775482)
- COL1A1 (collagen type I alpha 1 chain): experiment (PMID 34775482)
- ZEB2 (zinc finger E-box binding homeobox 2): single-cell sequencing (PMID 28111004)
- SNAI2 (snail family transcriptional repressor 2): single-cell sequencing (PMID 28111004)
- CD44 (CD44 molecule (IN blood group)): single-cell sequencing (PMID 28111004)
- COL1A2 (collagen type I alpha 2 chain): experiment (PMID 34775482)
- DCN (decorin): experiment (PMID 34775482)
- TNC (tenascin C): single-cell sequencing (PMID 28111004)
- MMP2 (matrix metallopeptidase 2): single-cell sequencing (PMID 28111004)
- N‐cadherin: experiment (PMID 30883751)

Cell Ontology: CL:0008019
Papers: Single cell sequencing reveals heterogeneity within ovarian cancer epithelium and cancer associated stromal cells. Gynecologic oncology 2017 (PMID 28111004) | Increased expression of neurotensin in high grade serous ovarian carcinoma with evidence of serous tubal intraepithelial carcinoma. The Journal of pathology 2019 (PMID 30883751) | Single-cell RNA-seq highlights a specific carcinoembryonic cluster in ovarian cancer. Cell death & disease 2021 (PMID 34775482)
